Organism: Homo sapiens
Source: Harmonizome
Disease-gene interactions from manually curated literature

## Carotid Stenosis
Genes: APOE

## Cardiomyopathy, Dilated, 1V
Genes: PSEN2

## Immunoblastic Lymphadenopathy
Genes: TET2, RHOA, IDH2, DNMT3A

## Vohwinkel syndrome
Genes: GJB2

## Ameloblastoma
A cell type benign neoplasm that has_material_basis_in odontogenic epithelium. (Human Disease Ontology, DOID_0050894)
Genes: BRAF, SMO

## Hypothalamic hamartomas
Genes: GLI3

## Polycythemia
Abnormally high mass or concentration of red blood cells in the blood, either due to an increase in erythropoiesis or a decrease in plasma volume. (Experimental Factor Ontology, EFO_0005804)
Genes: EPOR, JAK2, GH1, HBB, HBA1

## Propionic Acidemia
An organic acidemia that involes a nonfunctional propionyl CoA carboxylase affecting conversion of aminio acids and fats into sugar for energy. (Human Disease Ontology, DOID_14701)
Genes: PCCB, PCCA

## Joubert syndrome 4
Genes: NPHP1

## Anus, Imperforate
Genes: PCSK5

## Nanophthalmos 1
Genes: MYRF

## Nephronophthisis 7
Genes: GLIS2

## Brunner Syndrome
Genes: MAOA

## Exudative Vitreoretinopathy 3
Genes: EVR3

## Sea-Blue Histiocyte Syndrome
OMIM mapping confirmed by DO. [SN]. (Human Disease Ontology, DOID_4423)
Genes: APOE

## Spinocerebellar ataxia 14
Genes: PRKCG

## Gangliosidosis, GM1
OMIM mapping confirmed by DO. [SN]. (Human Disease Ontology, DOID_3322)
Genes: GLB1

## Spinocerebellar ataxia 20
Genes: SCA20

## Retinitis Pigmentosa 42
Genes: KLHL7

## Spinocerebellar ataxia 8
Genes: ATXN8OS, ATXN8

## Citrullinemia
An urea cycle disorder that involves the accumulation of ammonia in the blood. (Human Disease Ontology, DOID_9273)
Genes: ASS1

## Holoprosencephaly 8
Genes: HPE8

## Hypercalciuria, Absorptive, 1
Genes: HCA1

## Foot Dermatoses
Genes: TYMS

## Intervertebral Disc Displacement
Genes: COL11A1

## Melkersson-Rosenthal Syndrome
OMIM mapping confirmed by DO. [SN]. (Human Disease Ontology, DOID_1761)
Genes: MROS

## Ileitis
An inflammatory bowel disease characterized by inflammation located_in ileum, has_symptom diarrhea, has_symptom abdominal pain, often in the right lower quadrant, has_symptom weight loss. (Human Disease Ontology, DOID_0060189)
Genes: ITGAM

## Spinocerebellar ataxia 28
Genes: AFG3L2

## Retinitis Pigmentosa 14
Genes: TULP1

## Arachnodactyly
Abnormally long and slender fingers (spider fingers). (Human Phenotype Ontology, HP_0001166)
Genes: FBN1, FZD4


Collection: CTD Gene-Disease Associations
